# PMC9065671-41598 2022 11143 MOESM2 ESM.xlsx-diffstruct 2a-ZNF567 ZNF567

Organism: Homo sapiens
Source: Enrichr library Rummagene transcription factors
Set type: gene sets mined from supplementary tables of open-access papers
Resource: https://rummagene.com/

Genes (23):
RAPH1 TMEM245 TRIM11 LCOR ADPRM MIF4GD TAB3 IRAG1 PPP2R5E LOXL2 TRIM8 GRAP HSP90AB3P HSP90AB1 BANK1 GGN GALK1 MUC4 STK11IP CBX3 IFT80 DYNC1I2 GRAPL

Study: PMC9065671
